CGA1 (AT4G26150)
Arabidopsis thaliana, AGRIS AtRegNet

Confirmed direct targets, activated (1):
- CESA4 (cellulose synthase A4)
